PMC5354678-oncotarget-08-10531-s008.xlsx-Chea Down PIK3Ca Altered T test-Unnamed 12
Homo sapiens, Enrichr library Rummagene signatures

Study: PMC5354678
Set type: gene sets mined from supplementary tables of open-access papers
Resource: https://rummagene.com/

Labelled down (33):
- MACF1 (microtubule actin crosslinking factor 1)
- CYB5R4 (cytochrome b5 reductase 4)
- CERS2 (ceramide synthase 2)
- TMEM39B (transmembrane protein 39B)
- MAP3K11 (mitogen-activated protein kinase kinase kinase 11)
- TEAD1 (TEA domain transcription factor 1)
- EPS15 (epidermal growth factor receptor pathway substrate 15)
- SLC37A4 (solute carrier family 37 member 4)
- DLGAP4 (DLG associated protein 4)
- MLXIP (MLX interacting protein)
- HSD17B11 (hydroxysteroid 17-beta dehydrogenase 11)
- RPS6KA3 (ribosomal protein S6 kinase A3)
- SAMD4B (sterile alpha motif domain containing 4B)
- SPG21 (SPG21 abhydrolase domain containing, maspardin)
- ZDHHC20 (zDHHC palmitoyltransferase 20)
- MLLT1 (MLLT1 super elongation complex subunit)
- FHOD1 (formin homology 2 domain containing 1)
- PPIA (peptidylprolyl isomerase A)
- PLCG2 (phospholipase C gamma 2)
- PHACTR4 (phosphatase and actin regulator 4)
- PHTF2 (putative homeodomain transcription factor 2)
- MECP2 (methyl-CpG binding protein 2)
- ZNF2 (zinc finger protein 2)
- FAM89B (family with sequence similarity 89 member B)
- SESTD1 (SEC14 and spectrin domain containing 1)
- TRAM2 (translocation associated membrane protein 2)
- KDM2B (lysine demethylase 2B)
- SLC39A13 (solute carrier family 39 member 13)
- TCF3 (transcription factor 3)
- SLC10A3 (solute carrier family 10 member 3)
- NOP10 (NOP10 ribonucleoprotein)
- LSM3 (LSM3 homolog, U6 small nuclear RNA and mRNA degradation associated)
- OAZ1 (ornithine decarboxylase antizyme 1)
